Brain expression cluster 39: Astrocytes - Mixed function
Homo sapiens, Human Protein Atlas

Genes (325):
HAAO, RNF19A, RAB34, ENSG00000267001, IQCK, CYP4F2, RPA2, CMTM3, GALNT4, PPP2CB, KDM3B, MSI1, NEK7, TGIF1, DALRD3, SERPINA3, PRXL2A, DDAH2, PRKD1, SAYSD1, C10orf143, TMEM47, IL17D, NPAS3, LTBP3,
PLPP3, DYNLT1, HSPB1, KCNE4, ALDH7A1, AMOT, TNFRSF11B, PHEX, AKR1C3, COMT, ITGB4, NECAP2, HSPB8, MLC1, PDLIM4, ID3, SERPINI2, AGPAT5, CD44, H2AC20, CFI, FUZ, ACSS3, EGF, MAN1C1,
DPYSL3, APH1B, AQP4, PLSCR4, ABCA1, TMEM185B, MOB1A, PLAAT4, SLC7A11, RGS18, TXLNB, ZMAT5, GPR156, NMI, FOXO1, BNC2, DCAF12, C1QTNF5, ENSG00000288635, ABHD15, TOB1, ZNF395, CDC14A, RIPK2, SLC34A3,
WLS, DOCK7, HEPACAM, TMEM9B, DECR1, TP53BP2, GJA1, S1PR3, FXYD1, CEBPD, LBP, SHBG, HIGD2A, ANTXR1, SCN11A, APLNR, SPACA9, ADGRA3, ITGB8, ACAA2, DNAAF19, SGPL1, ANXA1, CABCOCO1, BIRC7,
TMEM267, C1R, KCTD15, ZFP36L1, GRAMD2B, NEDD4, PLCD1, PCDHGB1, FBLN5, LIX1, TSLP, SMAD9, IDH2, SH2D4A, TMBIM6, CRB2, NOTCH2, SLC16A9, TMEM220, BMPR1B, ANTXR2, YAP1, SFRP4, DAG1, APOB,
CTNND2, HSDL2, RETSAT, MTM1, RFX4, FYN, CCDC71L, C4A, WWTR1, SOX9, ALDH6A1, IGFBP5, DTNA, GOLIM4, AEBP1, METRN, ACADL, CTLA4, PPP4C, TMEM43, CTSH, SOX6, EMILIN1, FIBIN, LRAT,
ADIRF, TMEM54, STOM, SPTSSA, SRR, C1RL, ADD3, B3GNT5, HYI, E2F5, PTAR1, TLR4, C6orf62, IGHV3-7, TIPARP, ARHGAP42, ENTPD2, PTPN21, SLC35F2, PRDX6, SPAG16, MFAP4, TRPS1, OSGIN2, C17orf114,
ENSG00000285330, PAXX, TNFRSF19, TMED10, GASK1B, CRLS1, ERMAP, GNG12, PAMR1, CKLF, ENSG00000251184, CYBRD1, SKIL, CHCHD5, RNF224, EIF4EBP1, ARMC12, HMGN1, FSTL3, GAN, SLC18B1, GPC4, CLU, DPY30, AHNAK,
PLIN1, TRIP6, ATP13A4, TMEM276, PFKFB3, PSENEN, PLOD2, ANKFY1, ERLIN2, FKBP10, SBF2, POLR3GL, RNASE4, TM9SF1, MT1H, SYNPO2, TC2N, ZFAND3, STK16, SDHAF3, PALLD, NADK2, MRO, CDYL, FAP,
ADHFE1, C4B, WDR49, ANO6, MYOZ1, CASP7, MTTP, ZNF217, HNF4G, BMP7, CCDC14, AK3, NECTIN3, LIMS1, CEBPB, CD109, YTHDF1, GNAI2, CPAMD8, GOLM2, ARHGEF26, CLEC9A, LGI4, RIOX2, PCDHGA10,
ABCC3, PON2, C1S, BMP2K, LIX1L, TMEM218, CNN3, NEK6, MOB1B, MCUB, GFPT2, PLCZ1, NXT2, CMA1, SLC2A4RG, APOBEC3G, MXRA8, TNFRSF1A, KDM3A, S100A3, PLEKHA4, GALNT3, GLIS3, ERBB2, BMPR1A,
TGFBR3, DNAJC10, HDAC1, CRISPLD1, EHF, NCBP2, S100A2, CD99, TMEM254, FANCG, ENSG00000259171, TRDN, VASN, DNASE2, TOR1AIP1, DDR2, CST3, ANG, LTBP1, FSD1L, DBI, DSC2, RHOH, EMP1, ACKR3,
MASP1, FAM181A, HSD17B8, CHPT1, SAMD11, SELENBP1, OSBPL11, TMEM216, RAB29, SUCLG2, RBM43, CLPP, HIPK3, MTX1, SLC44A2, GBP3, EMP3, TAB2, SYNC, ABI3BP, FXYD3, CYP4F11, RAMP1, GPT2, SSPN
